Organism: Schizosaccharomyces pombe
Source: PomBase single-locus phenotype annotations

Genes whose perturbation gives this phenotype (2):
- rsp1 (random septum position protein, DNAJ domain protein Rsp1): rsp1delta (deletion, microscopy) PMID:30427751; rsp1-(1-490) (partial_amino_acid_deletion, Not assayed or wild type, reporter gene assay) PMID:30427751
- dis1 (TOG/XMAP215 microtubule plus end tracking polymerase Dis1): dis1delta (deletion, microscopy) PMID:21151990

Further genes annotated to more specific terms (16):
klp6, dli1, pka1, mto1, klp2, klp5, dlc1, alp7, tip1, tea2, mal3, dhc1, ssm4, dic1, alp4, nda3

Phenotype: abnormal protein localization to microtubule cytoskeleton
A cell phenotype in which the localization of a protein to the microtubule cytoskeleton is abnormal.
Identifier: FYPO:0004090
Synonyms: abnormal protein localisation to microtubule cytoskeleton
Parent terms: is a abnormal protein localization
Child terms with annotated genes: abnormal protein localization to microtubule cytoskeleton during vegetative growth (16); abolished protein localization to microtubule cytoskeleton (7)
